# cell size: decreased

Organism: Nakaseomyces glabratus CBS 138
Source: Candida Genome Database phenotype annotations

The size of the cell.

Genes whose perturbation gives this phenotype (1):
- KRE5 (Kre5p): repressible, haploid, classical genetics, under repressive conditions PMID:27548283
